ZNF487 (Homo sapiens): relations recorded in curated interaction databases

ZNF487 interacts with DDX39A (BioGRID) [PMID 32393512]; NEK4 (IntAct/BioGRID) [PMID 25798074].